keratosis
Homo sapiens, DISEASES (Jensen lab), knowledge channel; confidence from 1 to 5

A skin disease characterized_by growth of keratin on the skin or mucous membranes.

Identifier: DOID:161
Synonyms: Keratoderma Blennorrhagicum; Keratoma; Keratomas; Keratoses; Keratosis Blennorrhagica
Parent terms: is a skin disease
Child terms with annotated genes: erythrokeratodermia variabilis (4); ichthyosis (17); keratosis follicularis (1); palmoplantar keratosis (41); seborrheic keratosis (6)

Genes annotated directly (8):
- ACTB (actin beta): confidence 2, AmyCo
- ACTG1 (actin gamma 1): confidence 2, AmyCo
- ATP2A2 (ATPase sarcoplasmic/endoplasmic reticulum Ca2+ transporting 2): confidence 5, MedlinePlus
- KRT1 (keratin 1): confidence 4, AmyCo; UniProtKB-KW
- KRT14 (keratin 14): confidence 4, AmyCo; UniProtKB-KW
- KRT5 (keratin 5): confidence 4, AmyCo
- LGALS7 (galectin 7): confidence 2, AmyCo
- SLURP1 (secreted LY6/PLAUR domain containing 1): confidence 5, MedlinePlus | confidence 4, UniProtKB-KW

Genes annotated directly: confidence 4, UniProtKB-KW (37):
AAGAB, AQP5, CAST, CTSC, DSG1, DSP, GJA1, GJB2, GJB3, GJB4, GJB6, JUP, KANK2, KDSR, KRT16, KRT17, KRT6A, KRT6B, KRT6C, KRT83, KRT9, LORICRIN, MBTPS2, PERP, POMP,
RHBDF2, RSPO1, SASH1, SERPINB7, SMARCAD1, SNAP29, TAT, TRPM4, TRPV3, TUFT1, VPS33B, WNT10A

Further genes annotated to more specific terms (17):
ABCA12, ABHD5, ALDH3A2, ALOX12B, ALOXE3, CASP14, CERS3, CYP4F22, KRT10, LIPN, MT-TS1, NIPAL4, NSDHL, PNPLA1, SPINK5, STIM1, TGM1
